Organism: Bos taurus
Source: Gene Ontology annotations
Aspect: biological process
Evidence codes: IEA electronic annotation

Genes annotated directly (1):
- UXS1 (UDP-glucuronate decarboxylase 1): involved in, IEA

GO term: UDP-D-xylose biosynthetic process
The chemical reactions and pathways resulting in the formation of UDP-D-xylose, uridinediphosphoxylose, a substance composed of xylose in glycosidic linkage with uridine diphosphate.
Identifier: GO:0033320
Synonyms: UDP-D-xylose anabolism; UDP-D-xylose biosynthesis; UDP-D-xylose formation; UDP-D-xylose synthesis
Parent terms: is a nucleotide-sugar biosynthetic process; is a UDP-D-xylose metabolic process
